Organism: Homo sapiens
Source: miEAA, GO Annotations indirect mature

microRNAs (18):
hsa-miR-10a-5p, hsa-miR-519d-3p, hsa-miR-125b-5p, hsa-miR-7-5p, hsa-miR-1301-3p, hsa-miR-877-5p, hsa-miR-106b-5p, hsa-miR-615-3p, hsa-miR-17-5p, hsa-miR-20b-5p, hsa-miR-744-5p, hsa-miR-320a-3p, hsa-miR-320c, hsa-miR-106a-5p, hsa-miR-93-5p, hsa-miR-29a-3p, hsa-miR-20a-5p, hsa-miR-197-3p

microRNA set: positive regulation of parkin-mediated stimulation of mitophagy in response to mitochondrial depolarization (GO:1905091)
